Organism: Sus scrofa
Source: Gene Ontology annotations
Aspect: biological process
Evidence codes: IBA biological aspect of ancestor; IEA electronic annotation; ISS sequence or structural similarity

Genes annotated directly (4):
- ABITRAM (actin binding transcription modulator): involved in, IBA
- CDC42 (cell division cycle 42): involved in, IBA; IEA; ISS
- MYO10 (myosin X): involved in, IBA; IEA
- GPM6A (glycoprotein M6A): involved in, IBA

Genes annotated directly: involved in, IEA (6):
TRPM2, FMR1, RAB17, ARF6, DMTN, RAB5A

Further genes annotated to more specific terms (9):
- ARAP1 (ArfGAP with RhoGAP domain, ankyrin repeat and PH domain 1)
- DOCK11 (dedicator of cytokinesis 11)
- MIEN1 (migration and invasion enhancer 1)
- MYO3B (myosin IIIB)
- NEURL1 (neuralized E3 ubiquitin protein ligase 1)
- NRP1 (neuropilin 1)
- PALM (paralemmin)
- PIK3R1 (phosphoinositide-3-kinase regulatory subunit 1)
- RALA (RAS like proto-oncogene A)

GO term: regulation of filopodium assembly
Any process that modulates the frequency, rate or extent of the assembly of a filopodium, a thin, stiff protrusion extended by the leading edge of a motile cell such as a crawling fibroblast or amoeba, or an axonal growth cone.
Identifier: GO:0051489
Synonyms: regulation of filopodia biosynthesis; regulation of filopodia formation; regulation of filopodium formation
Parent terms: is a regulation of plasma membrane bounded cell projection assembly
Regulates: regulates filopodium assembly
Child terms with annotated genes: positive regulation of filopodium assembly (10)
